# Beta cell(β cell), Brain

Organism: Homo sapiens
Source: CellMarker 2.0
Tissue: Brain
Condition: normal

Marker genes (2):
- PA24: experiment (PMID 32849520)
- IGKV-IGKJ: experiment (PMID 34862451)

Cell Ontology: CL:0000169
Papers: Study of B Cell Repertoire in Patients With Anti-N-Methyl-D-Aspartate Receptor Encephalitis. Frontiers in immunology 2020 (PMID 32849520) | Clonality assessment and detection of clonal diversity in classic Hodgkin lymphoma by next-generation sequencing of immunoglobulin gene rearrangements. Modern pathology : an official journal of the United States and Canadian Academy 2021 (PMID 34862451)
